PMC8755726-42003 2021 2958 MOESM6 ESM.xlsx-489 Corr Genes TWIST1 signature-Gene Name TWIST1
Homo sapiens, Enrichr library Rummagene transcription factors

Study: PMC8755726
Set type: gene sets mined from supplementary tables of open-access papers
Resource: https://rummagene.com/

Genes (494):
NRG1, TNF, NRP1, ATP13A2, C7, RGMB, SLC1A3, KRT19, NRCAM, ARHGEF10L, ADPRHL1, RDH16, GNG12, TAS2R43, HELZ2, GDPD5, ACSL6, JADE2, ATP6V1G2, EMG1, DDX11, AKR1C3, NRARP, KCNAB2, AMOTL2,
FAAH, NT5C1A, DNAJC6, IL2RB, TAS2R45, CPT1C, MZF1, ENTPD3, ELF1, RGS9, AKR1C4, TNFSF12, LYST, CCSER1, PCDHAC2, HSPB8, PER3, ERMP1, CNTNAP2, NGFR, TFG, TNFAIP3, OPTN, SEZ6L, SLCO4A1,
TMEM231, STOML1, KLHDC8A, GSDMD, DUSP22, CYBB, VEGFD, PEX11B, PCDHA1, TRIM67, PIK3IP1, EDA, APOC1, ACADS, FBXL19, AP3B2, WNT5B, CDC50A, DIPK1B, PNCK, CLMP, GNPTAB, MYO6, PGAP3, AHCYL2,
ZBTB7C, TMEM255A, RETREG1, DGCR6L, DENND3, SLC35D2, LGR5, TAS2R19, STARD9, CPEB4, KIAA0513, NPC2, NRP2, POF1B, ULBP3, LIX1, SOX11, ENOX1, TMEM176B, RNF150, ZDHHC22, CROT, AMH, TRPM2, IGSF9,
HMGB2, TAS2R46, TF, PTN, CORO2B, EPB41L4B, NXPH4, PEG10, DOCK4, GRAP2, IQSEC3, RAI14, GCGR, SYNGR1, SERPINE2, TTC39A, FIP1L1, LHFPL5, TEAD4, SLC25A42, HOMER1, FECH, SYT13, ULBP2, PYGM,
EME1, ANXA2, TPM2, HIVEP3, CACNA2D3, JAK2, ARRDC4, DACH1, SNRNP25, NEURL1, GALNT7, EVI5L, GAB3, ARHGEF6, ZC3H18, GARIN1A, SERPINF1, CDC42EP2, PLCL1, ASS1, ERBB3, PRODH, DGCR6, SYT16, EXPH5,
CNTN1, ECM1, HRK, IQGAP1, SEMA3E, RASSF4, PTGER3, DDX11L8, MYB, CSRP2, VCAN, MOXD1, TNC, RPP25L, TAS2R30, PAG1, CHAT, AKR7A3, SLC29A4, HSD17B3, TAS2R33, MARCHF4, SYNM, AKR1C1, RIPOR3,
ADRB2, SERP2, MGAT4B, OSBPL3, GULP1, KIFAP3, KLF11, NUAK2, NQO2, COX17, CUX2, SECISBP2, BMP8A, NLRC5, SMYD3, SCN9A, COL7A1, VGF, KCNK10, HSPB1, TNFSF12-TNFSF13, PIP4K2A, TEX15, ABHD2, PDGFRA,
MATN2, MDGA1, RAPGEF5, RAB33A, MAP3K6, LONRF2, TGIF2, TCP11L2, ARL4D, VAMP2, EPB41L1, PCDH1, ACER2, GAL3ST3, ESYT2, DISP2, PROKR1, SLC1A4, KIF24, IL17RD, RELB, SLC22A4, RHBDL3, PRDM8, SCARF2,
PUM3, XK, WWOX, RNF103, GOLGA7B, NEIL3, SH3BGRL3, RAB3D, PDP1, PCYOX1, NCEH1, NCOA7, IL6R, ACSS2, DYNC2I2, HIVEP2, PRUNE2, TBX20, RAB6B, CYB5R1, ETV4, EBF4, PCDHB15, FRY, TMEM35B,
ASCL1, ZBTB8A, ULBP1, PDGFD, REEP5, OTOF, CACNG2, LYAR, SYT2, ACAD10, CGNL1, PRKAG2, TEP1, FOXM1, MAN2B2, FOXO1, PIRT, UPP1, SLF1, SERINC5, ATP2B4, BEND4, PLA2G4C, OPRL1, DDX12P,
MAP2K6, ITPKB, TRIM28, IL10RA, AKR7A2, GSN, GADD45G, CCDC24, CA10, RNF217, GRIN2A, PARVA, GPR85, BTG3, SMO, TNFRSF9, RIPOR2, FADS3, LIFR, RBM38, OGFRL1, LPP, FGF2, CKS2, LMNB2,
NTRK1, SHISA3, EFNB1, KATNAL2, GPD2, PLCXD2, MFAP4, ANTXR1, CBS, CLIC1, DDX47, BMP8B, TAL2, TNFSF13, CYP4V2, NCAPD2, BEGAIN, CNNM1, COLEC12, ATP2B3, CFAP46, ARL4C, DGKH, PCDHB8, TMOD2,
SUSD6, MPV17L, CYTH1, SIX4, NKAIN4, SH3GLB1, FCHO2, RAB39B, AKR1C2, SRGAP2, MAPT, SCML4, PRPF3, SLC17A5, PRSS12, PPFIBP2, FLI1, LHX9, PDZRN3, KATNB1, ANTXR2, SNCG, EMILIN1, ARRDC2, FXYD5,
RIDA, BMPR2, DDC, LNP1, ST3GAL6, CDHR3, DTNA, SGTB, MPHOSPH6, SPART, ANXA2P2, RAB37, LRRC4C, PRPH, CCDC136, INPP4A, MED12L, CRABP2, SCN3B, CCDC149, TRIM59, PHF7, TAS2R20, ASPDH, ABTB3,
PCDH20, MAGOHB, PMP22, CDKN2A, HGSNAT, ACTL6B, GPR158, PEG3, TLR4, TAS2R50, CYSLTR2, LRIG1, PKHD1, TMBIM1, ABCA7, FRMD4B, ITGA3, SYT7, GAP43, SINHCAF, REEP6, ZNF536, PACRGL, NR2F1, RNF122,
MAP1B, SAPCD2, TMEM100, GSTK1, RAP2A, SLC27A3, CBLN1, ARL6IP5, OSTF1, TPP1, REEP1, JUP, DDX23, SACK1D, ZMAT4, GM2A, LRRC71, DDR2, FUCA1, LACC1, ATP6V1A, SLC44A1, NRBP2, CDKN2B, RPS6KA6,
MDK, RPGRIP1L, NPFF, BMP7, GINS4, TAS2R31, RAVER2, FRMD5, ABCA12, SEMA4F, HBQ1, KATNAL1, FEZ1, S100A6, TMEM9B, LNPK, CPLX1, AKR7L, CERK, UBE2C, TNFRSF1B, CHST1, PCDHB13, EPHA10, NMU,
PCOLCE, RAD51AP1, CDCA7L, MFSD6, MMP2, CCDC122, PKD1L1, RAB3C, MACROH2A2, HES6, DAGLA, KCNC4, DCLK1, FLNC, KCNG3, LMO3, SMPD1, MFAP2, MAP3K5, PRXL2C, FGD3, ALPK3, POP1, SVIP, MARCHF2,
HYLS1, RPH3AL, SPRYD7, MR1, CCSER2, PLCD4, SLC43A1, SDK1, TMSB15A, COL22A1, ADAMTS19, CSDC2, CRYGD, TAS2R36, NOP2, FMNL1, STEAP3, RGS20, PDLIM4
